# regulation of skeletal muscle fiber development

Organism: Homo sapiens
Source: Harmonizome dataset GO Biological Process Annotations 2023
Set type: biological process
Association: gene-biological process associations from curated gene annotations
Measurement: association by literature curation

Any process that modulates the frequency, rate or extent of skeletal muscle fiber development. Muscle fibers are formed by the maturation of myotubes. They can be classed as slow, intermediate/fast or fast. (Gene Ontology, GO_0048742)

Genes (8):
NIBAN2 MYOG HDAC9 MYF6 FBXO22 LMOD3 MYF5 MYOD1

Link: http://amigo.geneontology.org/amigo/term/GO_0048742
